Organism: Homo sapiens
Source: Harmonizome dataset GeneRIF Biological Term Annotations
Set type: biological term
Association: gene-biological term associations from literature-supported statements describing functions of genes
Measurement: association by literature curation

Genes (68):
ABCB1, ACAN, ADAMTS5, ADAMTS7, ANGPTL4, BHLHE40, BMP2, BMP6, BMP7, CCL2, CD151, CD44, COL2A1, COMP, DMP1, ERG, FGF18, FGF2, FGFR3, FOXO3, GDF2, GDF7, GRN, HSPG2, IGF1,
IL1B, IRS1, ITGA3, ITGAX, ITM2A, LAMA3, MAPK1, MAPK3, MET, MIR140, MIR194-1, MIR495, MIR574, MMP13, MMP2, NFAT5, NGFR, NOTCH1, NPPC, PLCG1, PRKCE, PTHLH, RALA, RARB, RUNX2,
S100A1, S100B, SIRT1, SOX5, SOX6, SOX8, SOX9, SP7, STAT1, TENM4, TGFB1, TGFBR1, TGM2, THY1, TNF, WNT4, WNT5A, XYLT1

Gene set: chondrogenic
